Costaria costata: curated Gene Ontology annotations
Source: UniProt-GOA
Evidence codes: ISS sequence or structural similarity

ATP hydrolysis activity (molecular function, GO:0016887)
- P30161 (Actin): enables, ISS
